# ocular hypotension

Organism: Drosophila melanogaster
Source: Alliance of Genome Resources disease annotations
Evidence codes: IEA electronic annotation

Abnormally low intraocular pressure often related to chronic inflammation (uveitis).

Associated genes (2):
- Ance (Angiotensin converting enzyme): implicated via orthology, IEA based on Ace (Rno)
- Acer (Angiotensin-converting enzyme-related): implicated via orthology, IEA based on Ace (Rno)

Identifier: DOID:790
Synonyms: hypotony of eye; ocular hypotony
Parent terms: is a eye disease
